Organism: Homo sapiens
Source: Harmonizome dataset GO Biological Process Annotations 2025
Set type: biological process
Association: gene-biological process associations from curated gene annotations
Measurement: association by literature curation

Genes (16):
HLA-E LEF1 TNFSF4 SPHK2 LGALS9 RARA IFNL1 TNFRSF21 IL18 GATA3 PRKCZ IL4 LILRA5 TSLP IFNA2 IRF4

Gene set: regulation of interleukin-13 production
Any process that modulates the frequency, rate, or extent of interleukin-13 production. (Gene Ontology, GO_0032656)
Link: http://amigo.geneontology.org/amigo/term/GO:0032656
